Factor: TWIST1 (twist family bHLH transcription factor 1) (part 1 of 3)
Species: Homo sapiens
Database: GTRD 20.06
Method: at least one ChIP-seq meta-cluster of the factor in the promoter, -1000 to +100 bp from the transcription start site

Bound genes (6304):
AAAS, AARS1, AARSD1, AASDHPPT, AATBC, ABCA10, ABCA12, ABCA4, ABCA5, ABCA6, ABCA7, ABCB1, ABCB10, ABCB6, ABCB8, ABCB9, ABCC10, ABCC2, ABCC3, ABCC4, ABCC5, ABCC5-AS1, ABCD4, ABCE1, ABCF1,
ABCF3, ABHD11, ABHD12, ABHD18, ABHD2, ABHD8, ABLIM1, ABLIM2, ABR, ABTB1, ABTB2, AC000035.1, AC002511.1, AC003102.1, AC004466.2, AC004522.3, AC004702.1, AC004771.4, AC004825.2, AC004854.2, AC004869.2, AC004870.4, AC004895.1, AC005280.1, AC005332.1,
AC005342.1, AC005540.1, AC005736.2, AC005759.1, AC005785.1, AC005837.4, AC005920.1, AC005972.1, AC005972.3, AC006159.2, AC007497.1, AC007728.3, AC007849.1, AC007953.1, AC008080.3, AC008622.2, AC008655.2, AC008662.1, AC008676.1, AC008738.1, AC008875.1, AC008897.2, AC009093.2, AC009127.1, AC009305.1,
AC009560.1, AC009570.1, AC009806.1, AC010198.1, AC010319.3, AC010319.5, AC010504.1, AC010542.2, AC010745.4, AC010761.2, AC010761.6, AC010776.3, AC010907.2, AC010969.1, AC010997.3, AC011466.1, AC011495.3, AC011731.1, AC011753.2, AC012150.2, AC012368.1, AC013480.1, AC013565.3, AC015726.1, AC015802.4,
AC015813.1, AC015813.4, AC015911.3, AC016556.1, AC016773.1, AC017100.1, AC018653.1, AC020910.5, AC020922.4, AC020978.5, AC021785.1, AC022007.1, AC022098.4, AC022146.2, AC022154.1, AC022537.1, AC022884.1, AC022916.1, AC023300.1, AC023509.3, AC023906.3, AC025370.1, AC026202.2, AC026316.2, AC026620.1,
AC026726.1, AC026785.3, AC026954.3, AC027644.3, AC027796.1, AC027801.3, AC034102.3, AC037486.1, AC040914.1, AC051619.4, AC062015.1, AC064801.1, AC067930.1, AC068196.1, AC068418.1, AC069213.1, AC069234.5, AC072062.1, AC073263.2, AC073283.2, AC073323.1, AC073957.1, AC074011.1, AC074032.1, AC074050.2,
AC074135.1, AC074257.1, AC078802.1, AC078850.2, AC078880.2, AC079313.2, AC079598.1, AC079766.1, AC079790.1, AC083880.1, AC084030.1, AC084211.1, AC084262.1, AC084346.1, AC087235.2, AC087257.1, AC087289.5, AC087588.2, AC087623.3, AC089998.4, AC090607.5, AC090617.1, AC090844.2, AC091965.1, AC092155.1,
AC092675.1, AC092687.2, AC092807.2, AC092807.3, AC092944.1, AC092958.2, AC093152.1, AC093424.1, AC093512.1, AC093639.1, AC093732.1, AC095057.2, AC096736.1, AC096920.1, AC097065.2, AC097372.1, AC098934.4, AC099066.1, AC099314.1, AC099524.1, AC099554.1, AC099786.3, AC099788.1, AC100778.1, AC100778.3,
AC100791.2, AC100791.3, AC100793.2, AC100830.2, AC100871.2, AC103591.3, AC104187.1, AC104506.1, AC104564.2, AC104777.1, AC104985.2, AC105094.1, AC105137.2, AC105275.1, AC105429.1, AC106028.3, AC106037.3, AC106871.1, AC107905.1, AC108482.1, AC109464.2, AC110285.6, AC110767.1, AC111182.1, AC112484.1,
AC113398.2, AC114489.1, AC114730.1, AC116036.2, AC116667.1, AC117386.2, AC123595.2, AC124067.1, AC124067.2, AC124067.4, AC124069.1, AC124276.1, AC125603.3, AC125613.1, AC126696.1, AC127522.1, AC128709.1, AC130710.1, AC131210.1, AC131254.2, AC132872.1, AC134312.1, AC134312.6, AC134682.1, AC135050.5,
AC135178.4, AC136475.4, AC138932.5, AC142472.1, AC144450.1, AC145124.1, AC145207.7, AC145285.2, AC242842.1, AC243585.2, AC243965.2, AC244453.2, AC246785.3, AC246787.2, ACAA2, ACACB, ACAD9, ACADL, ACAN, ACAP3, ACBD3, ACBD4, ACBD5, ACER3, ACIN1,
ACLY, ACO1, ACOT11, ACOT13, ACOT7, ACOX2, ACOX3, ACP6, ACSF2, ACSM3, ACSS2, ACTA2-AS1, ACTB, ACTG1, ACTG1P25, ACTN1, ACTN2, ACTN3, ACTR1A, ACTR1B, ACVR1, ACVR2A, ACY1, ACYP1, ACYP2,
AD000671.3, ADA2, ADAM15, ADAM17, ADAMTS12, ADAMTS17, ADAMTS3, ADAMTS6, ADAMTS7, ADAMTS7P3, ADAMTS7P4, ADAMTSL1, ADAMTSL2, ADAP1, ADCK1, ADCY6, ADCY6-DT, ADCY7, ADD1, ADD3, ADGRA2, ADGRA3, ADGRA3P1, ADGRB2, ADGRB3,
ADGRE3, ADGRE5, ADGRF3, ADGRG1, ADGRG6, ADGRL2, ADGRL3, ADHFE1, ADM, ADNP, ADORA1, ADPGK, ADSS2, ADTRP, AEBP2, AF111167.1, AF111169.2, AF124730.1, AF129408.1, AFAP1, AFF1, AFF4, AFF4-DT, AFG2A, AFMID,
AGAP3, AGBL4, AGPAT1, AGPAT5, AGT, AGTPBP1, AGTRAP, AHCTF1, AHCY, AHCYL1, AHNAK, AHR, AHRR, AHSA1, AHSA2P, AIFM3, AIM2, AJUBA, AK5, AKAP1, AKAP1-DT, AKAP10, AKAP13, AKAP14, AKAP19,
AKAP2, AKAP6, AKAP9, AKIP1, AKNAD1, AKR1D1, AKT1S1, AL008721.2, AL021878.2, AL022157.1, AL022315.1, AL031186.1, AL031432.3, AL031710.2, AL035420.3, AL049569.1, AL049775.2, AL117378.2, AL118558.3, AL121790.2, AL122125.1, AL132857.1, AL133343.1, AL133353.1, AL136298.1,
AL136376.1, AL137779.1, AL137802.2, AL138731.1, AL138762.1, AL139124.1, AL139193.1, AL139280.1, AL139412.1, AL157392.3, AL157392.5, AL157413.1, AL158152.2, AL158817.1, AL158835.2, AL158847.1, AL160006.1, AL160291.1, AL160408.2, AL161640.1, AL161668.1, AL161729.1, AL161729.2, AL161772.1, AL161937.1,
AL162311.3, AL162386.2, AL162391.1, AL162497.1, AL162591.2, AL162726.1, AL353622.2, AL353651.1, AL353708.1, AL353708.3, AL353803.4, AL354813.1, AL354824.1, AL355001.2, AL355297.2, AL355306.2, AL355472.2, AL355483.1, AL355490.2, AL355803.1, AL356309.2, AL356756.1, AL359317.1, AL359397.1, AL359551.1,
AL359915.1, AL365203.2, AL365295.1, AL390816.2, AL391095.1, AL392083.1, AL392172.1, AL442128.2, AL445218.1, AL449266.1, AL449423.1, AL450469.1, AL451069.2, AL451085.1, AL512604.3, AL512625.2, AL513211.1, AL513314.1, AL513314.2, AL590302.1, AL590666.1, AL590666.3, AL590867.1, AL591503.1, AL592146.1,
AL592431.2, AL596244.1, AL596247.1, AL627171.1, AL645608.2, AL645941.1, AL671710.1, AL672277.1, ALAD, ALCAM, ALDH1A1, ALDH1A2, ALDH1L1, ALDH1L2, ALDH3A1, ALDH3A2, ALDH3B1, ALDH6A1, ALDH7A1, ALDOA, ALDOC, ALG12, ALG2, ALG3, ALG9,
ALK, ALOX12B, ALPK1, ALPL, AMBRA1, AMD1, AMDHD1, AMIGO3, AMN1, AMN1-AS1, AMOTL1, AMPD3, AMZ1, AMZ2, AMZ2P1, ANAPC10, ANAPC13, ANAPC2, ANGEL1, ANGPT2, ANGPTL2, ANGPTL6, ANK1, ANK2, ANK3,
ANKDD1B, ANKEF1, ANKH, ANKLE2, ANKMY1, ANKRD1, ANKRD10, ANKRD11, ANKRD13A, ANKRD18B, ANKRD2, ANKRD20A11P, ANKRD24, ANKRD26, ANKRD27, ANKRD28, ANKRD33B, ANKRD34A, ANKRD35, ANKRD36, ANKRD36B, ANKRD37, ANKRD44, ANKRD46, ANKRD49,
ANKRD54, ANKRD55-AS1, ANKS3, ANO10, ANO4, ANO7, ANP32B, ANPEP, ANTKMT, ANTXR2, ANXA11, ANXA2, ANXA2R, AOAH, AOAH-IT1, AOPEP, AP000233.1, AP000255.1, AP000317.1, AP000350.5, AP000350.6, AP000424.2, AP000785.1, AP000821.1, AP000842.1,
AP000915.2, AP001046.1, AP001107.3, AP001172.2, AP001266.2, AP001267.4, AP001363.2, AP001432.1, AP001437.1, AP001922.6, AP002360.2, AP002433.1, AP003068.1, AP003419.2, AP003555.1, AP005137.2, AP005202.1, AP005264.1, AP006248.4, AP006287.2, AP1AR, AP1G1, AP2A1, AP2A2, AP2B1,
AP2M1, AP2S1, AP3B1, AP3D1, AP3S1, AP4M1, AP5S1, APBA2, APBA3, APBB1, APC, APC2, APCS, APEX1, APEX2, APH1A, API5, APLP1, APLP2, APOBEC3D, APOC3, APOL2, APOL6, APP, APP-DT,
APPL1, APRT, AQP1, AQP10, AQP5, AQP5-AS1, AQP6, ARAP1, ARC, ARF6, ARFGAP1, ARFGAP3, ARFIP2, ARG2, ARHGAP11B-DT, ARHGAP17, ARHGAP24, ARHGAP26, ARHGAP28, ARHGAP29, ARHGAP32, ARHGAP4, ARHGAP42, ARHGAP45, ARHGAP5,
ARHGEF1, ARHGEF10L, ARHGEF17, ARHGEF17-AS1, ARHGEF2, ARHGEF25, ARHGEF28, ARHGEF3, ARHGEF37, ARHGEF7-AS2, ARID1A, ARID1B, ARID2, ARID3B, ARID4A, ARK2N, ARL14EPL, ARL15, ARL17A, ARL2, ARL2-SNX15, ARL3, ARL4A, ARL6IP5, ARL6IP6,
ARMC5, ARMC7, ARMCX4, ARMH1, ARNT, ARNT2, ARPC1A, ARPC5L, ARRB1, ARRB2, ARRDC3, ARRDC3-AS1, ARSG, ART4, ARV1, ARVCF, ASAH1, ASB1, ASB15-AS1, ASB5, ASB6, ASCC2, ASF1A, ASIC1, ASMER1,
ASPDH, ASPH, ASPHD1, ASPHD2, ASPN, ASPSCR1, ASRGL1, ASS1, ASTN2, ASXL1, ATAD2, ATAD2B, ATAD3A, ATAD3B, ATE1, ATF3, ATF5, ATF6, ATF7, ATF7-NPFF, ATF7IP, ATG10, ATG12, ATG16L2, ATG2A,
ATG3, ATG4A, ATG7, ATIC, ATL2, ATN1, ATOH8, ATOSA, ATOSB, ATP10D, ATP13A1, ATP1A3, ATP2A2, ATP2B1, ATP2B4, ATP2C1, ATP5F1A, ATP5F1AP3, ATP5MC1, ATP5MC3, ATP5MF, ATP5MF-PTCD1, ATP5MJ, ATP5PB, ATP6V0A1,
ATP6V0A2, ATP6V0B, ATP6V0C, ATP6V0D1, ATP6V0D1-DT, ATP6V0E2, ATP6V0E2-AS1, ATP6V1B1-AS1, ATP6V1D, ATP8B2, ATP8B3, ATPAF1, ATPAF2, ATRAID, ATXN10, ATXN7, ATXN7L2, ATXN7L3, AUH, AVPI1, AXL, AZIN1, B3GALNT2, B3GALT2, B3GAT3,
B3GLCT, B3GNT2, B4GALT6, B9D1, BAALC, BACH2, BAHCC1, BAIAP2L1, BAMBI, BANF1, BANP, BAP1, BATF2, BAZ1A, BAZ1A-AS1, BAZ1B, BAZ2A, BBC3, BBOX1, BBS12, BBS4, BBS9, BBX, BCAN-AS2, BCAR1,
BCAR3, BCAS3, BCAS4, BCAT1, BCAT2, BCDIN3D-AS1, BCHE, BCKDHA, BCKDHB, BCKDK, BCL10, BCL2, BCL2L11, BCL2L12, BCL2L13, BCL2L2, BCL2L2-PABPN1, BCL6, BCL7B, BCL9, BCL9L, BCLAF1, BCO2, BCOR, BCORL1,
BCR, BCRP3, BCRP8, BDKRB1, BDKRB2, BEND6, BEST3, BEX3, BFSP1, BHLHE40, BICD1, BICRAL, BIN1, BIRC3, BIRC5, BIRC6, BLACAT1, BLACE, BLM, BLMH, BLOC1S3, BLTP2, BLZF1, BMF, BMP1,
BMP2K, BMP2K-DT, BMP7, BMPER, BMPR1B, BMS1P1, BNC2, BORCS5, BPNT1, BPTF, BRAT1, BRCA1, BRD2, BRD3, BRD4, BRD9P1, BRI3, BRI3BP, BRICD5, BRME1, BRMS1L, BRPF1, BRSK1, BRSK2, BSCL2,
BSDC1, BSG, BSN, BTBD1, BTBD10, BTBD19, BTBD2, BTBD7, BTD, BTF3L4, BUD23, BZW1, BZW2, C10orf105, C10orf90, C11orf24, C11orf58, C11orf91, C11orf96, C12orf60, C12orf76, C14orf180, C15orf62, C18orf32, C19orf12,
C19orf44, C19orf73, C19orf81, C1orf105, C1orf198, C1orf53, C1orf74, C1QL1, C1QTNF1, C1QTNF1-AS1, C1QTNF2, C1QTNF6, C1RL, C20orf203, C22orf39, C2CD5, C2orf92, C3orf22, C3orf62, C4orf36, C4orf51, C5AR1, C6orf58, C7, C7orf25,
C7orf57, C8orf58, C9, C9orf163, CA11, CA12, CA13, CA9, CAAP1, CAB39L, CABLES1, CABLES2, CABP7, CACNA1A, CACNA1D, CACNA1G, CACNA2D1, CACNA2D3-AS1, CACNB3, CACNG5, CACTIN-AS1, CACUL1, CACYBP, CADPS, CALD1,
CALM1, CALR, CALR3, CAMK2A, CAMK2N1, CAMK2N2, CAMKK1, CAMSAP2, CAMSAP3, CAPN14, CAPN5, CAPN7, CAPRIN2, CAPS2, CAPZA2, CARD10, CARD19, CARD8, CARHSP1, CARHSP1-DT, CARM1, CARMIL1, CARNMT1, CARS1, CAST,
CASTOR1, CASTOR3P, CASZ1, CATSPER1, CAV1, CAV2-DT, CAVIN2, CBFA2T2, CBFA2T3, CBFB, CBL, CBLB, CBLN2, CBR1, CBX1, CBX5, CBX6, CBX7, CBX8, CC2D1A, CC2D1B, CCAR2, CCDC102B, CCDC107, CCDC116,
CCDC12, CCDC121, CCDC126, CCDC13-AS1, CCDC14, CCDC146, CCDC148, CCDC150, CCDC159, CCDC163, CCDC18, CCDC183, CCDC186, CCDC190, CCDC30, CCDC32, CCDC33, CCDC34, CCDC38, CCDC47, CCDC57, CCDC59, CCDC6, CCDC71L, CCDC74BP1,
CCDC83, CCDC85A, CCDC85C, CCDC88A, CCDC9, CCDC92B, CCDC9B, CCM2, CCNB1, CCND3, CCNF, CCNG1, CCNG2, CCNH, CCNJ, CCNL1, CCNT1, CCNY, CCNYL6, CCPG1, CCS, CCT3, CCT7, CD163L1, CD248,
CD274, CD2AP, CD320, CD59, CD63, CD63-AS1, CD81, CD81-AS1, CDADC1, CDC123, CDC14A, CDC14B, CDC25A, CDC25C, CDC27, CDC42BPA, CDC42EP4, CDC42EP5, CDC42SE1, CDC42SE2, CDC73, CDCA3, CDCA4, CDCA7, CDCA7L,
CDH18, CDH2, CDH22, CDH24, CDIN1, CDIP1, CDIPT, CDIPTOSP, CDK12, CDK13, CDK15, CDK18, CDK19, CDK20, CDK2AP1, CDK4, CDK5R1, CDK5R2, CDK5RAP2, CDK5RAP3, CDK6, CDKL1, CDKN1A, CDKN2A, CDKN2B-AS1,
CDKN2C, CDR2L, CDRT15P3, CDV3, CEBPB-AS1, CELA1, CELF3, CELSR1, CELSR2, CENATAC, CENPE, CENPH, CENPP, CENPT, CENPU, CEP104, CEP112, CEP131, CEP135, CEP170, CEP19, CEP295, CEP350, CEP57L1, CEP63,
CERS5, CERT1, CETP, CFAP107, CFAP184, CFAP20, CFAP221, CFAP410, CFAP58, CFAP58-DT, CFAP68, CFAP73, CFAP96, CFLAR, CGB7, CGN, CHAMP1, CHCHD3, CHCT1, CHD2, CHD3, CHD7, CHEK2, CHIC2, CHIT1,
CHKB, CHKB-DT, CHLSN, CHML, CHMP3, CHMP4B, CHN1, CHN2, CHP1, CHPF, CHRM1-AS1, CHRNA1, CHRNA2, CHRNA5, CHRNA7, CHRNB2, CHRNB4, CHST11, CHST12, CHSY3, CHTF18, CHURC1, CHURC1-FNTB, CIAO3, CIBAR1,
CIBAR1-DT, CIC, CIDECP1, CILP, CIMAP3, CIMIP2C, CINP, CIPC, CIRBP, CIRSR, CIT, CITED2, CIZ1, CKAP2, CKAP2-DT, CKB, CKS1B, CLASP2, CLBA1, CLCA2, CLCC1, CLCF1, CLCN6, CLDN2, CLDN4,
CLEC16A, CLEC2D, CLHC1, CLIC2, CLIC4, CLINT1, CLIP4, CLK1, CLK2, CLK3, CLN3, CLN6, CLPB, CLSPN, CLTB, CLTC, CLU, CLUHP3, CLXN, CMAHP, CMAS, CMIP, CMKLR1, CMTM3, CMTR1,
CNDP2, CNGA1, CNIH3, CNIH3-AS2, CNKSR2, CNN3, CNNM2, CNOT12, CNOT2, CNOT3, CNOT7, CNOT8, CNPPD1, CNPY2, CNPY3, CNRIP1, CNST, CNTN2, CNTRL, COA1, COA4, COASY, COBLL1, COG2, COG5,
COG7, COIL, COL16A1, COL27A1, COL3A1, COL4A2, COL6A4P1, COL7A1, COL8A1, COL9A3, COLGALT1, COLQ, COMMD3, COMMD3-BMI1, COMMD4, COMMD6, COMTD1, COPB2-DT, COPS7A, COPS7B, COPZ1, COPZ2, COQ10A, COQ2, COQ8B,
CORIN, CORO1C, CORO2A, CORO6, CORO7, CORO7-PAM16, COX14, COX15, COX17, COX5A, COX6A1, COX6CP5, COX8A, COXFA4, CP, CPA4, CPEB4, CPED1, CPLANE1, CPLANE2, CPNE4, CPNE5, CPNE8, CPSF1P1, CPSF6,
CPT1A, CPT1C, CRADD, CRBN, CRCP, CREB3L2, CREB3L4, CREB5, CREBBP, CREBL2, CRELD1, CRELD2, CRIM1, CRIP1, CRIP2, CRIPTO3, CRISPLD2, CRKL, CRLS1, CROCC, CROT, CRPPA, CRPPA-AS1, CRTAP, CRTC1,
CRTC2, CRTC3-AS1, CRY2, CRYBB2P1, CRYGS, CS, CSAD, CSE1L-DT, CSF1, CSF3R, CSK, CSMD1, CSMD3, CSNK1A1, CSNK1D, CSNK1G2, CSNK1G3, CSNK2A1, CSNK2B, CSRNP2, CSRNP3, CSTB, CT62, CTNNBIP1, CTNND1,
CTR9, CTSA, CTSB, CTSK, CTSS, CTSV, CTTN, CTU2, CTXN1, CUEDC1, CUL1, CUL3, CUL4A, CUL5, CUTC, CUX1, CXorf58, CXXC1, CXXC4, CXXC4-AS1, CXXC5, CYB561, CYB561D1, CYB5B, CYB5D1,
CYGB, CYP1B1, CYP2C23P, CYP4F12, CYREN, CYRIB, CYSTM1, CYTH1, CYTH3, CYTIP, DAAM1, DAB1, DAB2, DAB2IP, DALRD3, DAND5, DAP-DT, DAXX, DBNL, DBP, DBT, DCAF13, DCAF15, DCAF17, DCAF4,
DCAF8, DCAF8-DT, DCAKD, DCDC2, DCLK1, DCLRE1A, DCN, DCP1B, DCTN3, DCTN5, DDAH1, DDAH2, DDB1, DDB2, DDC, DDHD1, DDHD1-DT, DDHD2, DDIAS, DDIT4, DDR2, DDX1, DDX11L10, DDX19B, DDX21,
DDX25, DDX27, DDX31, DDX39A, DDX41, DDX42, DDX46, DDX47, DDX59-AS1, DECR2, DEDD, DEF8, DELE1, DENND1A, DENND1B, DENND2B, DENND3, DENND4B, DENND5B, DENND5B-AS1, DEPDC1B, DEPP1, DEPTOR, DERA, DESI2,
DET1, DFFB, DGAT2, DGCR2, DGCR8, DGKA, DGKB, DGKD, DGKG, DGKZ, DGLUCY, DHDDS, DHFR, DHFR2, DHODH, DHPS, DHRS3, DHRS4L1, DHTKD1, DHX29, DHX30, DHX33, DHX57, DHX58, DIAPH1,
DIAPH3, DICER1, DICER1-AS1, DIP2B, DIRC3, DIS3, DIS3L, DIS3L2, DISP1, DKK2, DKK3, DKK4, DLC1, DLEU2, DLG1, DLG2, DLGAP1-AS6, DLGAP4, DLL3, DLX2, DLX2-DT, DMAC2, DMGDH, DMPK, DMTF1,
DMTF1-AS1, DMTN, DNAAF1, DNAAF10, DNAAF19, DNAAF5, DNAH11, DNAH14, DNAH2, DNAH8, DNAI1, DNAJA2, DNAJA2-DT, DNAJB11, DNAJB12, DNAJB2, DNAJB4, DNAJB9, DNAJC1, DNAJC12, DNAJC19, DNAJC21, DNAJC25, DNAJC25-GNG10, DNAJC27,
DNAJC27-AS1, DNAJC28, DNAJC30, DNAJC6, DNAJC9-AS1, DNAL4, DNASE1L1, DNASE1L3, DNHD1, DNM3, DNMBP-AS1, DNMT1, DNMT3A, DNPEP, DNPH1, DOCK10, DOCK2, DOCK5, DOCK6, DOCK8, DOK4, DOK7, DOLK, DOLPP1, DPAGT1,
DPCD, DPF3, DPH6-DT, DPM2, DPP3, DPP9, DPT, DPY19L2, DPY19L2P3, DPY19L4, DPYD, DPYD-AS1, DPYS, DR1, DRC4, DRC8, DRGX, DSCR9, DSE, DST, DSTN, DTD1, DTD2, DTL, DTNA,
DTWD2, DUS3L, DUS4L, DUSP10, DUSP13B, DUSP14, DUSP16, DUSP2, DUSP22, DUSP28, DUSP3, DUSP6, DUSP8, DVL3, DYNC1H1, DYNC2I1, DYNLL1, DYNLL2, DYNLL2-DT, DYNLT2, DYNLT3, DYRK1A, DYRK2, DZIP1, E2F3,
E2F7, EARS2, EBAG9, EBF1, EBLN3P, ECE1, ECE2, ECI1, ECT2, EDEM1, EDF1, EDIL3, EDIL3-DT, EDRF1, EDRF1-DT, EEA1, EEF1A1, EEF1A1P8, EEF1D, EEF1G, EEF2K, EEIG1, EEPD1, EFCAB14, EFEMP2,
EFHB, EFNA3, EFNA5, EFNB3, EFTUD2, EGFR, EGLN2, EGR1, EHBP1, EHD1, EHD3, EHHADH, EHMT2, EID1, EIF1AD, EIF1AX, EIF2A, EIF2AK1, EIF2B2, EIF2B4, EIF2D, EIF2S1, EIF3B, EIF3D, EIF3E,
EIF3G, EIF3H, EIF3J, EIF3L, EIF3M, EIF4A1, EIF4A2, EIF4A3, EIF4B, EIF4EBP3, EIF4ENIF1, EIF4G1, EIF4H, EIF5B, ELAC1, ELANE, ELAPOR2, ELAVL2, ELAVL4, ELF1, ELF2, ELL, ELMO1, ELMO2, ELN,
ELOB, ELOC, ELOF1, ELOVL1, EMC7, EMILIN1, EMILIN3, EML1, EML2, EMSY, EMSY-DT, ENAH, ENAM, ENC1, ENKD1, ENKUR, ENOPH1, ENPP2, ENSG00000004866, ENSG00000105793, ENSG00000112541, ENSG00000116957, ENSG00000119812, ENSG00000120709, ENSG00000132204,
ENSG00000140650, ENSG00000144785, ENSG00000145391, ENSG00000151067, ENSG00000154874, ENSG00000156273, ENSG00000158169, ENSG00000159712, ENSG00000167807, ENSG00000169093, ENSG00000170919, ENSG00000175170, ENSG00000176124, ENSG00000176700, ENSG00000177337, ENSG00000177822, ENSG00000178636, ENSG00000179082, ENSG00000182621, ENSG00000184220, ENSG00000185041, ENSG00000186184, ENSG00000186369, ENSG00000196295, ENSG00000196741,
ENSG00000197099, ENSG00000197182, ENSG00000197536, ENSG00000197912, ENSG00000197943, ENSG00000198106, ENSG00000198948, ENSG00000199218, ENSG00000200895, ENSG00000202360, ENSG00000203546, ENSG00000203706, ENSG00000205424, ENSG00000205625, ENSG00000205794, ENSG00000206120, ENSG00000206145, ENSG00000206828, ENSG00000213189, ENSG00000213228, ENSG00000213755, ENSG00000214145, ENSG00000214439, ENSG00000214796, ENSG00000214826,
ENSG00000214999, ENSG00000215146, ENSG00000215154, ENSG00000215237, ENSG00000215440, ENSG00000215878, ENSG00000215905, ENSG00000216624, ENSG00000218173, ENSG00000218180, ENSG00000218586, ENSG00000218596, ENSG00000219532, ENSG00000219681, ENSG00000219790, ENSG00000220446, ENSG00000220804, ENSG00000220831, ENSG00000221031, ENSG00000223401, ENSG00000223546, ENSG00000223653, ENSG00000223745, ENSG00000223797, ENSG00000224157,
ENSG00000224260, ENSG00000224311, ENSG00000224312, ENSG00000224441, ENSG00000224547, ENSG00000224647, ENSG00000224671, ENSG00000224727, ENSG00000224786, ENSG00000224888, ENSG00000224897, ENSG00000224911, ENSG00000224988, ENSG00000225511, ENSG00000225742, ENSG00000225746, ENSG00000225975, ENSG00000225979, ENSG00000226067, ENSG00000226209, ENSG00000226386, ENSG00000226472, ENSG00000226803, ENSG00000226864, ENSG00000226912,
ENSG00000226965, ENSG00000227014, ENSG00000227028, ENSG00000227036, ENSG00000227227, ENSG00000227398, ENSG00000227487, ENSG00000227540, ENSG00000227589, ENSG00000227702, ENSG00000227706, ENSG00000227755, ENSG00000227854, ENSG00000228015, ENSG00000228044, ENSG00000228065, ENSG00000228236, ENSG00000228238, ENSG00000228242, ENSG00000228288, ENSG00000228323, ENSG00000228327, ENSG00000228459, ENSG00000228481, ENSG00000228512,
ENSG00000228624, ENSG00000228750, ENSG00000228903, ENSG00000229204, ENSG00000229291, ENSG00000229388, ENSG00000229530, ENSG00000229582, ENSG00000229647, ENSG00000229766, ENSG00000229921, ENSG00000229989, ENSG00000230021, ENSG00000230030, ENSG00000230438, ENSG00000230530, ENSG00000230555, ENSG00000230570, ENSG00000230630, ENSG00000230658, ENSG00000230731, ENSG00000230866, ENSG00000230910, ENSG00000231099, ENSG00000231170,
ENSG00000231188, ENSG00000231369, ENSG00000231445, ENSG00000231711, ENSG00000231799, ENSG00000231909, ENSG00000232022, ENSG00000232046, ENSG00000232389, ENSG00000232654, ENSG00000232909, ENSG00000233117, ENSG00000233225, ENSG00000233275, ENSG00000233387, ENSG00000233396, ENSG00000233590, ENSG00000233643, ENSG00000233672, ENSG00000233806, ENSG00000233858, ENSG00000234076, ENSG00000234323, ENSG00000234571, ENSG00000234690,
ENSG00000234692, ENSG00000234775, ENSG00000234784, ENSG00000234789, ENSG00000234811, ENSG00000235035, ENSG00000235045, ENSG00000235121, ENSG00000235338, ENSG00000235497, ENSG00000235586, ENSG00000235910, ENSG00000236274, ENSG00000236591, ENSG00000236713, ENSG00000236751, ENSG00000236790, ENSG00000236939, ENSG00000237054, ENSG00000237126, ENSG00000237137, ENSG00000237276, ENSG00000237352, ENSG00000237460, ENSG00000237590,
ENSG00000237601, ENSG00000237609, ENSG00000237786, ENSG00000237854, ENSG00000237947, ENSG00000237980, ENSG00000238018, ENSG00000238045, ENSG00000238048, ENSG00000238123, ENSG00000238166, ENSG00000238224, ENSG00000239332, ENSG00000240708, ENSG00000240759, ENSG00000240790, ENSG00000240875, ENSG00000241383, ENSG00000242073, ENSG00000242119, ENSG00000242242, ENSG00000242791, ENSG00000243022, ENSG00000243193, ENSG00000243243,
ENSG00000243300, ENSG00000243491, ENSG00000243864, ENSG00000244358, ENSG00000244513, ENSG00000244541, ENSG00000244573, ENSG00000244585, ENSG00000244879, ENSG00000245281, ENSG00000245662, ENSG00000246334, ENSG00000246560, ENSG00000246889, ENSG00000247324, ENSG00000247844, ENSG00000248015, ENSG00000248050, ENSG00000248227, ENSG00000248537, ENSG00000248693, ENSG00000248846, ENSG00000248949, ENSG00000249069, ENSG00000249112
